# Gingival fibromatosis 1

Organism: Homo sapiens
Source: Enrichr library Rare Diseases GeneRIF ARCHS4 Predictions
Set type: genes associated with a disease
Resource: https://www.ncbi.nlm.nih.gov/gene/about-generif

Genes (200):
ABR, ACTN1, ACTR2, ACTR3, ADAM9, AHNAK, ANO6, ANXA11, AOAH, APLP2, APOBR, ARAP1, ARHGAP31, ARHGEF11, ARHGEF2, ARRB2, ATP13A3, ATP2B4, ATRN, ATXN7L3, BACH1, BCL3, C5AR1, CAPN2, CCR1,
CD300LB, CD4, CD68, CDC50A, CEBPB, CHMP4B, CHPF2, CHST11, CHST15, COTL1, CSF1R, CSF2RB, CSGALNACT2, CTDSP1, CTDSP2, CTSB, CTSS, CTSZ, CYBB, DENND5A, ECE1, EFHD2, EHBP1L1, EHD1, ELF4,
ELL, EMILIN2, ENG, ERBIN, FCGRT, FGR, FLNA, FMNL1, FNDC3B, FOSL2, FURIN, GAA, GASK1B, GNAI2, GNB1, GNS, GRN, HCK, HEXB, HIVEP2, IFNGR2, IGF2R, IL10RA, IL13RA1, IL17RA,
IQGAP1, IQSEC1, ISY1-RAB43, ITGAM, ITGAX, ITGB1, KHNYN, KLF13, LAMC1, LAMP1, LASP1, LILRB2, LILRB3, LITAF, LRP1, LRP10, MAN2B1, MAP3K3, MAPKAPK2, MCL1, METRNL, MGAT1, MICAL2, MINK1, MMP14,
MPEG1, MRC2, MSN, MTPN, MVP, MYH9, MYO1F, MYO9B, MYOF, N4BP1, NACC2, NADK, NCF2, NDST1, NEK7, NIBAN2, NOTCH2, NUCB1, OGFR, OGFRL1, OSCAR, PACSIN2, PALM2AKAP2, PBX2, PCNX1,
PHC2, PICALM, PIK3R5, PILRA, PLCB2, PLEKHM2, PLEKHO2, PLXND1, PNPLA6, PPM1M, PPP1R18, PPP1R9B, PPP3R1, PSAP, PTPRJ, PXN, RAB35, RAB5C, RAPGEF1, RASA3, RASSF2, RIN3, RXRA, SBNO2, SECTM1,
SEPTIN9, SH2B3, SH3BP5L, SIGLEC9, SIRPA, SKI, SLC15A3, SLC16A3, SLC6A6, SMAP2, SNX18, SNX9, SP1, SPI1, STAT6, STK40, SUN2, TBC1D2B, TCIRG1, TFE3, TGOLN2, THEMIS2, TIMP2, TLN1, TLR2,
TLR4, TLR8, TMBIM1, TMEM127, TNFRSF1A, TNFRSF1B, TNIP1, TNS3, TOM1, TPM4, TPP1, TRAPPC10, TRIM25, TRIM8, TRIP12, TTYH3, VASP, VSIR, WDFY3, WDR1, WDR81, ZDHHC5, ZDHHC7, ZNF710, ZYX
